# PMC9975284-mmc4.xlsx-Terms With Genes S3 Top up-Symbol

Organism: Homo sapiens
Source: Enrichr library Rummagene signatures
Set type: gene sets mined from supplementary tables of open-access papers
Resource: https://rummagene.com/

Labelled up (190):
ILF3 CHD6 ZNF286A CNTNAP1 DDX6 EHMT2 FADS2 TET1 CAND2 CBX5 CWF19L2 ADGRL1 MBTD1 ZDHHC17 CLSTN3 HIF3A RFX7 PCDH17 TUB PHF21A ZBTB10 HNRNPM MCM3 SULT1C4 SUZ12
CRMP1 TRIM28 DNMT3B MSH6 ZBTB12 CBX2 MDC1 DPF2 SMARCD1 PABPN1 BCOR VASH2 TMEFF1 SKP2 NREP COQ8A VWCE SEZ6 CHGB HELLS ADAM22 LIG3 SART3 TTYH2 FBL
PHC1 NEFH LIMD2 NAP1L1 PCBP2 SSRP1 PSIP1 TMPO SAFB FRRS1L SCML2 GDF11 RPA1 NONO ST6GAL2 SALL2 PFAS SPINDOC FOXRED2 NUP153 FANCA USP11 CADM1 WNK2 DLX6
STXBP5L SBK1 SV2A DNMT1 SMAD9 GDAP1 ACVR2B NIPBL NCOA5 DCAF7 DNMT3A CDON SF3A2 LRP6 ASXL1 KAT7 BEND5 TRO ZKSCAN8 PDE6B ZNF493 PEX5 TAMALIN SOBP APBA2
RFX3 RIMBP2 SULT1C3 HNRNPA1 EWSR1 DISC1 RBM38 KCNN1 DHX9 ZNF286B TUT4 RAD51C REEP2 PRPF19 FAM234B SOX5 MTR MCM2 MED12 IPO5 BUB1B KPNB1 ZNF600 IGFBPL1 ATP1B2
MEX3A SPAG5 TBX4 CCDC8 LHX2 SLC22A17 ZFR ARID2 PEG10 TUBB2B LEMD3 CACNA1B TECTA ERC2 SCN8A SEMA3D CDK4 NCAPD2 TLK2 TAF6L TSPYL2 UBTF KHSRP NUP155 SCAF8
SNAP25 NPAT PTCH1 IGF2BP1 FSD1 MSI1 CDH4 SRSF12 HNRNPA1L3 RNFT2 DVL2 HNRNPA1L2 PHF8 AFF3 KDM2B PARP1 HDAC2 CBX1 ADGRL3 HNRNPL PNMA3 MSANTD3-TMEFF1 CBFA2T2 MTMR4 ZMYM3
TIMELESS SMC3 LRFN1 USP22 TCF12 CSRNP3 EDRF1 ATP2B3 RAB39A TSPEAR BLMH ATM PHIP CPSF6 USP49

Study: PMC9975284
